Relations of Homo sapiens CCDC80 in MSigDB transcription factor motif sets, through Pathway Commons

CCDC80 has its expression controlled by ETS2; FOXO4; GATA1; GFI1; HNF4A; LEF1; NFE2L1; PITX2; POU2F1; POU3F2.